Organism: Danio rerio
Source: Alliance of Genome Resources curated wild-type expression
Aspect: zebrafish anatomy

Genes expressed here (18):
- cthrc1a (collagen triple helix repeat containing 1a): (Larval:Day 5, RNA in situ) PMID:37024546
- ctnnb2 (catenin, beta 2): (Adult, RNA in situ) PMID:25692557; (Larval:Days 7-13, RNA in situ) PMID:25692557; 1 more
- fabp4a (fatty acid binding protein 4a): (Larval:Day 5, RNA in situ) PMID:37024546
- fmoda (fibromodulin a): (Larval:Day 5, RNA in situ) PMID:37024546
- frzb (frizzled related protein): (Larval:Days 7-13, RNA in situ) PMID:25692557; (Juvenile:Days 30-44, RNA in situ) PMID:25692557
- gpatch3 (G-patch domain containing 3): (Larval:Day 4, immunohistochemistry) PMID:28397860
- jupa (junction plakoglobin a): (Juvenile:Days 30-44, RNA in situ) PMID:25692557
- lxn (latexin): (Larval:Day 5, RNA in situ) PMID:37024546
- matn4 (matrilin 4): (Larval:Day 5, RNA in situ) PMID:37024546
- mcm7 (minichromosome maintenance complex component 7): (Larval:Day 5, RNA in situ) PMID:37024546
- pax6b (paired box 6b): (Juvenile:Days 30-44, RNA in situ) PMID:25692557; (Larval:Days 7-13, RNA in situ) PMID:25692557
- pitx2 (paired-like homeodomain 2): (Adult, RNA in situ) PMID:25692557
- pmp22a (peripheral myelin protein 22a): (Larval:Day 5, RNA in situ) PMID:37024546
- reep3b (receptor accessory protein 3b): (Juvenile:Days 30-44, RNA in situ) PMID:25692557
- rpe65a (retinoid isomerohydrolase RPE65 a): (Juvenile:Days 30-44, RNA in situ) PMID:25692557; (Larval:Days 7-13, RNA in situ) PMID:25692557
- scinla (scinderin like a): (Larval:Day 5, RNA in situ) PMID:37024546
- vim (vimentin): (Larval:Day 5, RNA in situ) PMID:37024546
- zgc:73226 (zgc:73226): (Juvenile:Days 30-44, RNA in situ) PMID:25692557; (Larval:Days 7-13, RNA in situ) PMID:25692557

Further genes annotated to more specific terms (2):
- dnajc9 (DnaJ heat shock protein family (Hsp40) member C9)
- krt1-19e (keratin, type 1, 19e)

Structure: corneal endothelium
Epithelium that is the innermost layer of the cornea and is comprised of a monolayer of polygonal cells.
Identifier: ZFA:0001687
Parent terms: is a anatomical entity; is a epithelium; part of cornea
Child terms with annotated genes: corneal endothelial cell (2)
